Gene list: PMC5216924-oncotarget-07-47061-s002.xlsx-Blatt1-LPS 2 IRF6
Species: Homo sapiens
Database: Enrichr library Rummagene transcription factors
Study: PMC5216924
Set type: gene sets mined from supplementary tables of open-access papers
Resource: https://rummagene.com/

Genes (29):
ABO, ADORA1, APCS, CRTAC1, FAF1, GABRD, GRIN2B, KCNJ5, MMP16, NFIX, NHERF2, NR2E3, NRDC, NRXN2, OPRL1, PDGFB, PDIA2, PKLR, POU2AF1, POU4F3, PSPN, SLC34A1, SNCA, SPTB, STMN3,
SYT5, TLX2, WFDC8, ZNF205
